# RUNX3 (RUNX family transcription factor 3)

Organism: Homo sapiens
Source: DoRothEA
Confidence scale: A (highest, curated) to E (lowest, predicted from motifs or co-expression)

Confidence B, negative mode of regulation (4):
MMP9, CFLAR, RUNX1, ICAM3

Confidence B, positive mode of regulation (8):
CASP8, CIITA, CYTIP, DOCK2, FYN, PAX5, TCF4, TCF7
